# protease inhibitor complex

Organism: Homo sapiens
Source: Harmonizome dataset COMPARTMENTS Text-mining Protein Localization Evidence Scores
Set type: cellular component
Association: protein-cellular component associations from automated text-mining of biomedical literature
Measurement: association by text-mining

A heterodimeric protein complex that contains a protease inhibitor and a protease; formation of the complex inhibits protease activity. (Gene Ontology, GO_0097179)

Genes (34):
SERPINB1, SERPINA5, SERPIND1, SERPINC1, C1S, KLKB1, CELA1, CELA3B, ELANE, VLDLR, SERPINF2, THBD, MASP2, MASP1, SNHG12, SERPINE2, SERPINA1, LDLR, ZFYVE9, CTSG, CXCL5, AMBP, MBL2, C1R, PLG,
TRIM37, SERPINE1, F12, THPO, F9, SEBOX, PRDX5, LRP2, PLAU
